Organism: Homo sapiens
Source: ChEA3 tissue library, ovary
Content: genes co-expressed with the factor in samples of this tissue

Co-expressed genes (300):
DPRX, RP4-701O16.5, OR3B1P, FAAP24, HTR5BP, RP11-546B8.3, HNRNPA1P28, SRRM4, AC005307.3, MIPEPP1, RP11-383G6.4, ACTG1P4, RP11-737O24.3, RP3-391O22.3, AC005040.3, IGHV1OR16-2, RP11-497J7.4, OR3A3, AL590763.5, MISFA, MTATP6P4, CCKAR, CTC-490E21.13, OR4A7P, HMGB1P17,
RP11-323K10.1, RP11-420O16.2, RP11-504E21.1, HMGB3P11, EI24P3, ACTG1P23, GALP, MAPRE1P1, RP6-127F18.2, RP11-758H6.1, RP11-391J13.1, H3P38, CTD-2299E8.1, RPSAP68, IGHV3-75, SSR1P2, ADAM20P3, CTD-2593A12.3, MLECP1, RP11-560B16.5, RP11-485B17.10, OR4A43P, THAP12P4, RP11-487I5.4, RP11-430G17.1,
RP11-400G3.3, AC241377.1, RP11-210K20.6, OR7E35P, OR7E26P, SAP18P3, DHRS7C, NECAP1P2, HNRNPKP1, BRD9P1, RP11-187E13.3, RP11-25J3.2, MTCO3P16, OR4D5, ASS1P5, GOLGA6L22, MTHFD2P7, DDX11L8, OR56A7P, CTD-2315A10.2, AP001425.14, RP11-777B9.1, MBL3P, TCEAL5, OPRPN,
RP11-216N21.1, CNPY1, KLRK1, WDR93, IGKV1D-42, RP11-1167A19.6, MAGEE2, CFAP65, RP11-440D17.2, RP11-465I4.3, HMGB3P22, MYL6P4, MAGEB10, RP1-13D10.2, RP11-345E19.2, SMIM2, CHRM5, RP11-794C22.2, RP11-629F19.1, SPACA5, HNRNPLP1, SEPTIN12, API5P1, RPS4XP14, SIGLECL1,
TCERG1L, RP11-608O8.2, SLC44A3, PRAMEF18, MDGA2, CHRM1, NOX5, PEBP4, ARHGAP23P1, RP11-318K12.1, RP11-123C21.2, RUNDC3A, RCBTB2P1, OR7A3P, SIGLEC9, RGSL1, XRCC6P2, RP11-1003J3.1, SLC10A2, KCNH7, PROX1, RP3-486D24.1, RP11-314N2.2, KRT18P55, AC007237.2,
NIPSNAP3B, KCNS2, NBPF22P, RP11-346I3.2, FOXN1, TRAV10, ROPN1B, IQUB, CDH9, RP11-624D20.1, NHLH1, RPA4, SUCLA2P2, INSC, OR7E59P, AKIP1, PGBD4P2, PKD1L3, KANK3, RELCH, CSAG2, RP11-24B13.2, INCA1, PRAMEF1, RP11-2I17.1,
BNIP3P41, TEX26, DBIL5P2, CLEC1B, FNBP1P1, FAM149B1P1, UGT1A11P, MOXD2P, SRRM5, GXYLT1P4, AC074141.3, UPP2, CFL1P1, RP11-15G8.1, ASB4, GXYLT1P3, RP11-147B8.4, RP11-257K9.8, AC073065.3, RP11-277J24.1, ACTL11P, KRT16P1, TTLL2, SNX18P7, RPL36AP48,
RP11-306I1.1, OR10J8P, NAP1L6P, RP11-65N13.6, LLNLR-285B5.1, BRCC3P1, KRT18P54, TAS2R39, RPL12P6, RP3-406C18.2, LY9, GAPDHP24, GSG1, MUC22, POLR2J2, PLA2G1B, SCRG1, RP11-381O7.3, HNRNPA1P40, DDO, ST13P11, PPP1R17, CICP9, RLN3, RP11-631M21.7,
RPL3P8, VN1R21P, RP11-454F8.2, UGT3A1, DMC1, RP11-224O19.4, RP11-398A8.1, POTED, LLNLF-187D8.1, OR2A13P, LAT, RNF138P1, RP11-350G24.2, RAB6D, RPL3L, RP11-775J23.2, MKRN3, FAM231B, GEMIN6, GABRA1, TAS2R13, ZNF766, AC026150.6, MAP3K12, RBMX2P5,
ZNF90, RP11-452D2.2, TAC1, HCRTR2, GPR42, GSDMA, ABCB10P1, RP11-212D19.5, SYNC, FABP7, HTN1, LRRC37A5P, SUGP2, FAR1P1, CTB-23I7.3, KRT18P14, CSAG3, RP11-192M23.1, RPL32P3, TBC1D3I, ARHGAP15, CASP14, SPATA4, CASP16P, AC004980.10,
RP11-122L4.2, FTHL17, TTLL5, ZNF773, BCORP1, SFMBT1, DFFB, CTD-2554C21.2, CALHM5, CPA1, PLAC8L1, KCNJ6, PSD, PRR20A, PRR20B, PRR20D, PRR20E, MTCO1P28, TRPM3, RP11-153I24.5, LRRC14B, APOBEC3C, RP11-484L7.1, PGAM1P11, AC000367.1,
CD300E, CCDC148, CTD-2349B8.1, CRB1, KIZ, GUSBP8, SERPINA12, RP11-1348G14.1, CCDC77, AC079753.5, EML6, NTNG2, CACNA1I, GDNF, PIGM, AC006386.1, AC012005.1, CDRT15P5, NANOG, ZNF470, ARHGAP28, FITM2, DISP1, ADCY2, PRSS1

Transcription factor: ZNF578 (zinc finger protein 578)
